Organism: Homo sapiens
Source: Harmonizome dataset COSMIC Cell Line Gene Mutation Profiles
Set type: cell line
Association: gene-cell line associations by mutation of gene in cell line
Measurement: gene mutation by data aggregation

Genes (288):
CDON, TP53, LCA5, PIAS1, FAM178B, GPC2, BPIFB2, PRRC2B, SLC9A9, DCAF4, PUS10, PZP, MYH9, CBLB, SPACA7, RIPK1, WFDC8, PCDHB15, NECAB2, RAD21, TXN2, PSMD5, SPTBN1, XPOT, AQP7,
CSRP3, WHRN, RBM3, ALLC, UTY, NFATC4, CLEC1A, DDC, PDE11A, ZDHHC19, TTC28, LYST, PARP11, ADRB2, INTS4, CT47B1, FRG2B, IFT172, HSPD1, TESK2, PDE4A, PFKFB3, SLC3A2, CYP3A4, MSR1,
TBC1D10C, MUC17, STAC, MFSD6, ARNT2, LCT, CCDC85A, TAF1L, PTPN14, IL20, AHNAK, FSTL5, FBN3, WWC2, STARD3, SERTAD4, REV3L, SMAD5, PKHD1, SUPV3L1, ZNF627, ACAP2, FAM186B, BRMS1, GPRC5C,
MTOR, CCDC180, RALGAPA2, LIFR, SVEP1, EXOSC5, SRCIN1, OR1N2, DNMT1, ARID3C, RAB11FIP2, OSR2, ZNF569, RIMS1, NCOR2, CD19, NBAS, FAM111A, YTHDC2, MUC6, C8A, CLCN7, TRAK2, MEPE, TMOD3,
UTP20, WDR59, ADCY7, NOS3, TMEM132B, SEC22A, ADAMTS6, SCARA3, ATP2B4, MYOC, TRIB3, AGGF1, RTN1, MTMR7, SBNO2, SLC17A8, SYCP1, UNC45B, DDX43, PSD2, NEB, ZNF837, PRAMEF1, ADGRA3, SCGB1A1,
GLP1R, MED17, ADAMTS3, SPTBN4, SERPING1, RNF121, MAP2, KIR2DL1, KLK6, BRD1, CRACD, RALGAPA1, RCAN2, AMHR2, RBSN, KIRREL3, SYCE1L, SETDB1, ROBO3, RFX3, TCF7L1, SRSF9, KAT7, PDE6C, KRT18,
BSG, KDM5D, ZNF500, OR1S2, ADAD2, ANKRD36C, NUP133, FSCB, RPF1, ZNF354B, DNAJC6, ROCK1, NUP214, CROCC, ENPP5, PHLDB2, ST8SIA3, SAP25, PCDHB7, KIAA1671, NTRK2, PLCG1, RNASEL, TPTE, BIN1,
PDE4DIP, TMEM69, ABCB8, ZNF461, PACSIN1, SAMD4B, ECT2L, LMTK2, TMC1, CES2, CCDC136, IGF2R, CYP2A7, ALDH9A1, CRIM1, SCN1A, MCMBP, IKZF5, MTHFSD, GREB1, TPRN, RNF213, UGT2B4, RAB29, VSTM2L,
ADAMTSL3, RBM10, KAT6B, CRB1, ABCA1, SETD2, MUC12, SLC13A2, ATOH1, JPH1, CHRNA7, BRIX1, TAFA2, TUBGCP5, DTX2, TTN, MEIS2, ZNF512B, CLSTN2, UBAP2, NFE2L2, FAAH, WNK2, KPNA1, PJA2,
NLRP9, FPGS, CDK12, TLR6, OR4D2, SLC75A1, PLA2G4F, KLC4, CDK4, SHANK2, MDC1, GNB2, SEC24A, MUC4, PIAS4, ABCC8, ST8SIA2, PRR14L, PIGH, USP24, MINDY2, ORC5, GOSR1, ZW10, EML6,
MAB21L3, GIGYF1, NELL1, MAP3K6, ASPDH, IFT122, DNM2, SAMD1, DEPDC7, ADSS1, NUMA1, BIRC6, ATG2A, ANKRD7, SRPRA, VHL, FHL3, DUS4L, PCDHA2, RIPOR1, ATP6V1C2, NAA35, LACTB, ADH1B, SRPX,
UBE2QL1, GPR143, PBRM1, PTPN23, CIMIP2B, MASP1, ZNF574, CABYR, NT5C1A, SNRNP70, DTYMK, KNDC1, NOC2L

Set: RCC-ER
cell line derived from kidney (Catalogue of Somatic Mutations In Cancer)
